Organism: Homo sapiens
Source: Enrichr library lncHUB lncRNA Co-Expression
Set type: genes whose expression correlates most with the named gene across public RNA-seq samples
Resource: https://amp.pharm.mssm.edu/lnchub/

Genes (100):
- PREPL (prolyl endopeptidase like)
- FLT1 (fms related receptor tyrosine kinase 1)
- PLIN2 (perilipin 2)
- CUBN (cubilin)
- HILPDA (hypoxia inducible lipid droplet associated)
- SLC37A4 (solute carrier family 37 member 4)
- PLEKHA1 (pleckstrin homology domain containing A1)
- FBXO16 (F-box protein 16)
- SLC17A3 (solute carrier family 17 member 3)
- COXFA4L2 (cytochrome c oxidase hypoxia associated subunit FA4L2)
- NPHP3-ACAD11 (NPHP3-ACAD11 readthrough (NMD candidate))
- PHKA2 (phosphorylase kinase regulatory subunit alpha 2)
- TMEM37 (transmembrane protein 37)
- TMEM176A (transmembrane protein 176A)
- TLR3 (toll like receptor 3)
- KANSL1L (KAT8 regulatory NSL complex subunit 1 like)
- CLTRN (collectrin, amino acid transport regulator)
- TMEM140 (transmembrane protein 140)
- TNIP1 (TNFAIP3 interacting protein 1)
- RBP5 (retinol binding protein 5)
- FAM149A (family with sequence similarity 149 member A)
- CLEC18C (C-type lectin domain family 18 member C)
- ZNF395 (zinc finger protein 395)
- KSR1 (kinase suppressor of ras 1)
- SMPDL3A (sphingomyelin phosphodiesterase acid like 3A)
- SH3BP2 (SH3 domain binding protein 2)
- ACAD11 (acyl-CoA dehydrogenase family member 11)
- ASPA (aspartoacylase)
- SLC3A1 (solute carrier family 3 member 1)
- SLC5A10 (solute carrier family 5 member 10)
- TM4SF18 (transmembrane 4 L six family member 18)
- NOTCH4 (notch receptor 4)
- ADSS1 (adenylosuccinate synthase 1)
- INSR (insulin receptor)
- FBXL5 (F-box and leucine rich repeat protein 5)
- EHHADH (enoyl-CoA hydratase and 3-hydroxyacyl CoA dehydrogenase)
- BIVM (basic, immunoglobulin-like variable motif containing)
- CYB5A (cytochrome b5 type A)
- NOL3 (nucleolar protein 3)
- ACMSD (aminocarboxymuconate semialdehyde decarboxylase)
- BKGD (beta-keto-L-gulonate decarboxylase)
- HPCAL1 (hippocalcin like 1)
- POFUT4 (protein O-fucosyltransferase 4)
- RAB11FIP3 (RAB11 family interacting protein 3)
- ACAA2 (acetyl-CoA acyltransferase 2)
- COL23A1 (collagen type XXIII alpha 1 chain)
- AGBL3 (AGBL carboxypeptidase 3)
- SLC22A2 (solute carrier family 22 member 2)
- HSF4 (heat shock transcription factor 4)
- CYP4V2 (cytochrome P450 family 4 subfamily V member 2)
- SLC22A5 (solute carrier family 22 member 5)
- KRABD3 (KRAB domain containing 3)
- MYOCOS (myocilin opposite strand)
- ANGPTL4 (angiopoietin like 4)
- ENPP3 (ectonucleotide pyrophosphatase/phosphodiesterase 3)
- CLEC18B (C-type lectin domain family 18 member B)
- SLC17A1 (solute carrier family 17 member 1)
- TMEM176B (transmembrane protein 176B)
- ALPK2 (alpha kinase 2)
- NAT8 (N-acetyltransferase 8 (putative))
- ESM1 (endothelial cell specific molecule 1)
- SLC47A1 (solute carrier family 47 member 1)
- CCDC198 (coiled-coil domain containing 198)
- VCAM1 (vascular cell adhesion molecule 1)
- SLC17A4 (solute carrier family 17 member 4)
- ACSM2B (acyl-CoA synthetase medium chain family member 2B)
- KHK (ketohexokinase)
- EGLN3 (egl-9 family hypoxia inducible factor 3)
- GALNT14 (polypeptide N-acetylgalactosaminyltransferase 14)
- DOC2A (double C2 domain alpha)
- ACSM2A (acyl-CoA synthetase medium chain family member 2A)
- PDZK1 (PDZ domain containing 1)
- BNIP3 (BCL2 interacting protein 3)
- SEC14L6 (SEC14 like lipid binding 6)
- CES3 (carboxylesterase 3)
- SLC28A1 (solute carrier family 28 member 1)
- EXOC3L2 (exocyst complex component 3 like 2)
- SLC6A3 (solute carrier family 6 member 3)
- ACADL (acyl-CoA dehydrogenase long chain)
- SLC23A3 (solute carrier family 23 member 3)
- SEMA5B (semaphorin 5B)
- FBXO17 (F-box protein 17)
- ENPEP (glutamyl aminopeptidase)
- CYP2J2 (cytochrome P450 family 2 subfamily J member 2)
- TAL2 (TAL bHLH transcription factor 2)
- BHMT2 (betaine--homocysteine S-methyltransferase 2)
- CMBL (carboxymethylenebutenolidase homolog)
- SLC6A13 (solute carrier family 6 member 13)
- DMGDH (dimethylglycine dehydrogenase)
- CDK18 (cyclin dependent kinase 18)
- CRYZ (crystallin zeta)
- GAL3ST1 (galactose-3-O-sulfotransferase 1)
- CGREF1 (cell growth regulator with EF-hand domain 1)
- SLC22A11 (solute carrier family 22 member 11)
- BBOX1 (gamma-butyrobetaine hydroxylase 1)
- CLEC18A (C-type lectin domain family 18 member A)
- UBA5 (ubiquitin like modifier activating enzyme 5)
- CES4A (carboxylesterase 4A)
- DAB2 (DAB adaptor protein 2)
- CNDP2 (carnosine dipeptidase 2)

Gene list: ERVK9-11
